Relations of Homo sapiens PSMD6 in curated interaction databases, through Pathway Commons

PSMD6 interacts with ABRAXAS2 (IntAct) [PMID 19214193]; ACACA (BioGRID) [PMID 35831314]; ACLY (BioGRID) [PMID 35831314]; ACTB (BioGRID) [PMID 35831314]; ADRM1 (IntAct/BioGRID/HPRD) [PMID 16990800, 24811749, 26186194, 26344197, 27114451, 28514442 and 2 more]; AGR2 (BioGRID) [PMID 30575818]; AHCY (IntAct) [PMID 28877994]; AHCYL1 (BioGRID) [PMID 26344197]; AIMP1 (BioGRID) [PMID 35831314]; AKIRIN2 (BioGRID) [PMID 34711951]; AMBRA1 (BioGRID) [PMID 25499913]; AMFR (IntAct/BioGRID) [PMID 22119785]; ANKRD36 (BioGRID) [PMID 35271311]; ANKZF1 (BioGRID) [PMID 35271311]; AR (BioGRID) [PMID 32814769]; ARAF (BioGRID) [PMID 29777862]; ARHGAP29 (BIND) [PMID 15752761]; ARHGEF12 (BioGRID) [PMID 35271311]; ARMC6 (IntAct) [PMID 17353931]; ASAH1 (BioGRID) [PMID 35831314]; ATAD3A (IntAct) [PMID 17353931]; ATG4B (BioGRID) [PMID 35271311]; ATG9A (IntAct/BioGRID) [PMID 28514442]; ATP1B1 (BioGRID) [PMID 26344197]; ATP1B3 (BioGRID) [PMID 26344197].
PSMD6 interacts with ATP5F1D (IntAct) [PMID 17353931]; ATXN3 (BioGRID) [PMID 30455355]; AXIN1 (IntAct) [PMID 22682247]; BABAM1 (IntAct) [PMID 19214193]; BAG1 (BioGRID) [PMID 33961781]; BAG2 (IntAct) [PMID 17353931]; BAP1 (BioGRID) [PMID 35446349]; BIRC3 (BioGRID) [PMID 30948266]; BRCA1 (BioGRID) [PMID 26831064]; BRCA2 (BioGRID) [PMID 17563742]; BUB1B (IntAct/BioGRID) [PMID 25852190]; BZW1 (BioGRID) [PMID 35831314]; CAD (BioGRID) [PMID 35831314]; CAMK1 (IntAct/BioGRID) [PMID 32707033]; CAP1 (BioGRID) [PMID 35831314]; CAPZB (BioGRID) [PMID 35831314]; CARM1 (BioGRID) [PMID 35831314]; CASP4 (IntAct) [PMID 17353931]; CCDC102B (IntAct/BioGRID) [PMID 28514442]; CCDC74A (BioGRID) [PMID 33961781]; CCDC74B (IntAct/BioGRID) [PMID 26186194, 28514442, 33961781]; CCDC92 (IntAct/BioGRID) [PMID 26186194, 28514442, 33961781]; CCNA1 (IntAct) [PMID 17353931]; CCNF (BioGRID) [PMID 36114006]; CCT6A (BioGRID) [PMID 35831314].
PSMD6 interacts with CCT8 (BioGRID) [PMID 35831314]; CD274 (BioGRID) [PMID 32941674]; CD74 (IntAct/BioGRID) [PMID 30833792]; CEP250 (IntAct) [PMID 17353931]; CFTR (IntAct) [PMID 26618866, 36012204]; CLEC16A (BioGRID) [PMID 36538041]; CMTM7 (IntAct/BioGRID) [PMID 32296183]; COLGALT1 (BioGRID) [PMID 35831314]; COPS2 (IntAct) [PMID 19214193]; COPS3 (IntAct) [PMID 19214193]; COPS4 (IntAct) [PMID 19214193]; COPS5 (IntAct) [PMID 19214193]; COPS6 (IntAct) [PMID 19214193]; COPS7A (IntAct) [PMID 19214193]; COPS8 (IntAct) [PMID 19214193]; CSDE1 (BioGRID) [PMID 35831314]; CTTN (IntAct) [PMID 28877994]; CUL3 (BioGRID) [PMID 35563538]; CUL7 (BioGRID) [PMID 24711643]; CYLD (BioGRID) [PMID 31067453]; DCLRE1B (HPRD) [PMID 16990800]; DCPS (BioGRID) [PMID 29478914]; DDB1 (IntAct/BioGRID) [PMID 19214193, 35831314]; DDI1 (BioGRID) [PMID 27114451]; DDI2 (BioGRID) [PMID 27114451].
PSMD6 interacts with DDRGK1 (BioGRID) [PMID 32807901]; DDX39B (BioGRID) [PMID 35831314]; DHFR2 (BioGRID) [PMID 34079125]; DHRS9 (HPRD) [PMID 14743216, 16990800]; DHX15 (BioGRID) [PMID 35831314]; DKK1 (IntAct/BioGRID) [PMID 26186194, 28514442]; DLD (IntAct/BioGRID) [PMID 29128334]; DUSP15 (IntAct/BioGRID) [PMID 28330616]; DYNC1H1 (BioGRID) [PMID 35831314]; DYNC1I2 (BioGRID) [PMID 35831314]; ECPAS (IntAct/BioGRID) [PMID 24811749, 35271311]; EEF1A1 (BioGRID) [PMID 35831314]; EGLN3 (BioGRID) [PMID 26972000]; EIF1B (IntAct) [PMID 17353931]; EIF4E (BioGRID) [PMID 35831314]; EIF4G1 (BioGRID) [PMID 35831314]; ELF3 (IntAct) [PMID 17353931]; ELOB (BioGRID) [PMID 35831314]; ELOC (HPRD) [PMID 16990800]; EMC4 (BioGRID) [PMID 27342126]; EP300 (BioGRID) [PMID 33742100]; ESR2 (BioGRID) [PMID 29509190]; FAM107A (BioGRID) [PMID 28604741]; FASN (BioGRID) [PMID 35831314]; FBXO25 (BioGRID) [PMID 20473970].
PSMD6 interacts with FGD5 (BioGRID) [PMID 33762435]; FKBP8 (BioGRID) [PMID 17573772]; FLNA (BioGRID) [PMID 35831314]; FLNB (BioGRID) [PMID 35831314]; FZR1 (BioGRID) [PMID 33306668]; GANAB (BioGRID) [PMID 35831314]; GARS1 (BioGRID) [PMID 35831314]; GEMIN5 (BioGRID) [PMID 35831314]; GOLGA4 (BioGRID) [PMID 35831314]; GORASP2 (IntAct/BioGRID) [PMID 32296183]; GSPT1 (BioGRID) [PMID 35831314]; HDAC5 (BioGRID) [PMID 21081666]; HDAC6 (BioGRID) [PMID 35676659]; HLA-B (IntAct) [PMID 17353931]; HLA-C (IntAct) [PMID 17353931]; HNRNPF (BioGRID) [PMID 35831314]; HNRNPM (BioGRID) [PMID 35831314]; HNRNPU (BioGRID) [PMID 26344197]; HSD17B10 (IntAct/BioGRID) [PMID 29128334]; HSPA1A (BioGRID) [PMID 35831314]; HSPA1B (BioGRID) [PMID 35831314]; HSPA5 (BioGRID) [PMID 35831314]; HSPA7 (BioGRID) [PMID 35831314]; HSPA8 (IntAct/BioGRID) [PMID 29568061, 32687490, 35831314]; HSPA9 (BioGRID) [PMID 35831314].
PSMD6 interacts with HSPB1 (IntAct) [PMID 17353931]; HSPH1 (BioGRID) [PMID 35831314]; HTT (IntAct/BioGRID) [PMID 25959826]; HUWE1 (IntAct/BioGRID) [PMID 19214193, 25147182]; IARS1 (BioGRID) [PMID 35831314]; IKBKE (IntAct) [PMID 17353931]; ILF3 (BioGRID) [PMID 35831314]; IMPDH2 (BioGRID) [PMID 35831314]; IPO5 (BioGRID) [PMID 35831314]; IQGAP1 (BioGRID) [PMID 35831314]; ISG15 (BioGRID) [PMID 34599178]; JUN (IntAct) [PMID 25609649]; KCNQ1 (HPRD) [PMID 14743216]; KDELR1 (IntAct/BioGRID) [PMID 28514442]; KHDRBS1 (BioGRID) [PMID 35831314]; KIF5B (BioGRID) [PMID 35831314]; KLC1 (BioGRID) [PMID 35831314]; KLF16 (IntAct/BioGRID) [PMID 35140242]; KLF8 (IntAct/BioGRID) [PMID 35140242]; L3MBTL1 (IntAct/BioGRID) [PMID 27705803]; LARP7 (BioGRID) [PMID 29845934]; LARS1 (BioGRID) [PMID 35831314]; LMNA (IntAct/BioGRID) [PMID 29568061, 35831314]; LRPPRC (BioGRID) [PMID 35831314]; LRRFIP1 (BioGRID) [PMID 35831314].
PSMD6 interacts with LRRK2 (IntAct/BioGRID) [PMID 24725412, 31046837]; MAF (BioGRID) [PMID 32842143]; MAP1B (BioGRID) [PMID 35777956]; MAP4 (BioGRID) [PMID 35831314]; MAPK6 (IntAct/BioGRID) [PMID 26972000]; MAPRE1 (BioGRID) [PMID 35271311]; MAPT (IntAct) [PMID 35063084]; MCC (IntAct) [PMID 17353931]; MCFD2 (BioGRID) [PMID 26344197]; MED23 (IntAct/BioGRID) [PMID 25281560]; MEPCE (BioGRID) [PMID 29845934]; METTL14 (BioGRID) [PMID 36597993]; MFN2 (BioGRID) [PMID 32877691]; MLH1 (IntAct/BioGRID) [PMID 26496610]; MOB3C (BioGRID) [PMID 37536630]; MSH6 (HPRD) [PMID 16990800]; MTHFD1L (IntAct) [PMID 17353931]; MYH9 (BioGRID) [PMID 35831314]; NABP2 (BioGRID) [PMID 33961781]; NAP1L1 (HPRD) [PMID 16990800]; NAPA (IntAct/BioGRID) [PMID 28877994, 35831314]; NAPG (IntAct) [PMID 28877994]; NCAPH (BioGRID) [PMID 35271311]; NCKAP1 (BioGRID) [PMID 35271311]; NOS2 (BioGRID) [PMID 23438482].
PSMD6 interacts with NTRK1 (BioGRID) [PMID 25921289]; NUBP2 (BioGRID) [PMID 22939629]; OBSL1 (BioGRID) [PMID 31343991]; OTUB1 (BioGRID) [PMID 35831314]; P2RY6 (IntAct/BioGRID) [PMID 30833792]; PAAF1 (IntAct/BioGRID) [PMID 17353931, 19214193, 35271311, 35831314]; PABPC1 (BioGRID) [PMID 35831314]; PBK (BioGRID) [PMID 35831314]; PCID2 (BioGRID) [PMID 26344197]; PCK1 (BioGRID) [PMID 21726808]; PDZD8 (BioGRID) [PMID 35271311]; PELO (HPRD) [PMID 16990800]; PEX19 (BioGRID) [PMID 26344197]; PHGDH (IntAct) [PMID 28877994]; PLEKHA4 (BioGRID) [PMID 31091453]; PLEKHA7 (IntAct) [PMID 28877994]; PLS3 (BioGRID) [PMID 22939629]; PPM1D (IntAct/BioGRID) [PMID 28330616]; PPP2R1A (BioGRID) [PMID 35831314]; PPP2R2A (BioGRID) [PMID 35831314]; PRKAB1 (IntAct) [PMID 17353931]; PRKN (BioGRID) [PMID 23503661, 35256949, 35509820]; PRMT3 (BioGRID) [PMID 35831314]; PRMT5 (BioGRID) [PMID 35831314]; PRNP (BioGRID) [PMID 36543142].
PSMD6 interacts with PSMA1 (IntAct/BioGRID) [PMID 17353931, 22939629, 26186194, 26344197, 29636472, 30479383 and 2 more]; PSMA2 (IntAct/BioGRID/HPRD) [PMID 16990800, 17353931, 19193609, 22939629, 26344197, 29636472 and 3 more]; PSMA3 (IntAct/BioGRID/HPRD) [PMID 16990800, 17353931, 22939629, 26344197, 29636472, 30479383 and 2 more]; PSMA4 (IntAct/BioGRID) [PMID 22939629, 26344197, 29636472, 30479383, 35271311, 35831314]; PSMA5 (IntAct/BioGRID/HPRD) [PMID 16990800, 22939629, 26344197, 29636472, 30479383, 35271311 and 1 more]; PSMA6 (IntAct/BioGRID/HPRD) [PMID 16045761, 16990800, 17353931, 22939629, 26344197, 29636472 and 3 more]; PSMA7 (IntAct/BioGRID/HPRD) [PMID 15221960, 16990800, 19214193, 22939629, 26344197, 29636472 and 3 more]; PSMA8 (BioGRID) [PMID 22939629]; PSMB1 (IntAct/BioGRID/HPRD) [PMID 16990800, 22939629, 29636472, 30479383, 35271311, 35831314]; PSMB10 (BioGRID) [PMID 22939629]; PSMB2 (IntAct/BioGRID) [PMID 22939629, 29636472, 30479383, 35271311, 35831314]; PSMB3 (IntAct/BioGRID) [PMID 17353931, 22939629, 26344197, 28514442, 29636472, 30479383 and 3 more]; PSMB4 (IntAct/BioGRID) [PMID 22939629, 26344197, 29636472, 30479383, 35271311, 35831314]; PSMB5 (IntAct/BioGRID/HPRD) [PMID 14743216, 17353931, 22939629, 26344197, 29636472, 30479383 and 2 more]; PSMB6 (IntAct/BioGRID) [PMID 22939629, 26344197, 29636472, 30479383, 35271311, 35831314]; PSMB7 (IntAct/BioGRID/HPRD) [PMID 16990800, 17353931, 22939629, 26344197, 29636472, 30479383 and 3 more]; PSMB8 (BioGRID) [PMID 26344197, 35831314]; PSMB9 (IntAct/BioGRID) [PMID 26186194, 28514442, 33961781]; PSMC1 (IntAct/BioGRID/HPRD) [PMID 14743216, 16990800, 17353931, 19214193, 22275368, 22939629 and 8 more]; PSMC2 (IntAct/BioGRID/HPRD) [PMID 14743216, 16990800, 17353931, 19214193, 22275368, 22863883 and 7 more]; PSMC3 (IntAct/BioGRID/HPRD) [PMID 14743216, 16990800, 17353931, 19214193, 22275368, 22939629 and 9 more]; PSMC4 (IntAct/BioGRID/HPRD) [PMID 16990800, 17353931, 19214193, 22275368, 22863883, 22939629 and 7 more]; PSMC5 (IntAct/BioGRID/HPRD) [PMID 16990800, 17353931, 19214193, 22863883, 22939629, 24811749 and 7 more]; PSMC6 (IntAct/BioGRID/HPRD) [PMID 16990800, 17353931, 22275368, 22939629, 24811749, 26344197 and 4 more]; PSMD1 (IntAct/BioGRID) [PMID 17353931, 19214193, 22863883, 22939629, 26344197, 27342858 and 4 more].
PSMD6 interacts with PSMD10 (IntAct/BioGRID) [PMID 17353931, 19214193, 19490896, 22939629, 26344197, 33961781 and 2 more]; PSMD11 (IntAct/BioGRID/HPRD) [PMID 16990800, 17353931, 19214193, 22863883, 22939629, 24811749 and 7 more]; PSMD12 (IntAct/BioGRID/HPRD) [PMID 14743216, 16990800, 17353931, 19214193, 22863883, 22939629 and 9 more]; PSMD13 (IntAct/BioGRID/HPRD) [PMID 14743216, 16990800, 17353931, 22863883, 22939629, 24811749 and 8 more]; PSMD14 (IntAct/BioGRID) [PMID 17323924, 17353931, 19214193, 19615732, 22863883, 22939629 and 11 more]; PSMD2 (IntAct/BioGRID/HPRD) [PMID 16990800, 17353931, 19214193, 22863883, 22939629, 26344197 and 7 more]; PSMD3 (IntAct/BioGRID) [PMID 17353931, 18775730, 19214193, 22863883, 22939629, 24811749 and 8 more]; PSMD4 (IntAct/BioGRID/HPRD) [PMID 16990800, 17353931, 22939629, 24811749, 26344197, 27114451 and 6 more]; PSMD5 (IntAct/BioGRID) [PMID 19214193, 19490896, 26344197, 28514442, 33961781, 35831314]; PSMD7 (IntAct/BioGRID/HPRD) [PMID 14743216, 17353931, 19214193, 19615732, 22863883, 22939629 and 11 more]; PSMD8 (IntAct/BioGRID) [PMID 17353931, 22863883, 22939629, 24811749, 26344197, 27342858 and 3 more]; PSMD9 (BioGRID) [PMID 26344197, 33961781, 35271311, 35831314]; PSME1 (BioGRID) [PMID 11745344, 35271311, 35831314]; PSME2 (BioGRID) [PMID 11745344, 35271311, 35831314]; PSME3 (IntAct) [PMID 24811749]; PSME4 (BioGRID) [PMID 35271311]; PSMF1 (BioGRID) [PMID 35271311]; PSMG1 (BioGRID) [PMID 35271311]; PSMG3 (BioGRID) [PMID 35271311]; PTCH1 (BioGRID) [PMID 26885983]; PTPN1 (BioGRID) [PMID 35831314]; PTPN2 (IntAct/BioGRID) [PMID 27880917, 28675297]; QARS1 (BioGRID) [PMID 35831314]; RAD23A (BioGRID/HPRD) [PMID 16990800, 19013454]; RAD23B (IntAct/BioGRID/HPRD) [PMID 16424905, 16990800, 27114451, 32025036].
PSMD6 interacts with RAF1 (BIND) [PMID 15752761]; RBBP7 (BioGRID) [PMID 35831314]; RBM39 (BioGRID) [PMID 28302793]; RBX1 (BioGRID) [PMID 35831314]; RCL1 (HPRD) [PMID 16990800]; RECQL4 (BioGRID) [PMID 29229926]; RITA1 (BioGRID) [PMID 35701858]; RMND5B (IntAct/BioGRID) [PMID 27173435]; RNF11 (BioGRID) [PMID 23751493]; RNF20 (IntAct) [PMID 19214193]; RNF4 (BioGRID) [PMID 29180619]; RNH1 (BioGRID) [PMID 35831314]; RO60 (BioGRID) [PMID 35831314]; RPN1 (IntAct) [PMID 24811749, 28877994]; RPN2 (IntAct) [PMID 24811749]; RPRD1B (IntAct) [PMID 28877994]; RPS27A (BioGRID) [PMID 35271311]; RPS3A (IntAct) [PMID 17353931]; RPS6KA5 (IntAct/BioGRID) [PMID 32707033]; RPSA (IntAct) [PMID 28877994]; RRBP1 (IntAct) [PMID 28877994]; RSPRY1 (IntAct) [PMID 28877994]; RUVBL2 (BioGRID) [PMID 35831314]; S100A2 (BioGRID) [PMID 35831314]; SAFB (IntAct) [PMID 28877994].
PSMD6 interacts with SART1 (BioGRID) [PMID 35831314]; SDC4 (IntAct) [PMID 28877994]; SEC13 (IntAct) [PMID 28877994]; SEC23A (IntAct) [PMID 28877994]; SEC23B (IntAct) [PMID 28877994]; SEC24C (IntAct) [PMID 28877994]; SEH1L (IntAct) [PMID 28877994]; SEM1 (IntAct/BioGRID) [PMID 17563742, 18775730, 24515614, 24811749, 27342858, 30479383 and 1 more]; SEMA7A (IntAct) [PMID 28877994]; SEPHS1 (IntAct) [PMID 28877994]; SEPTIN2 (IntAct) [PMID 28877994]; SEPTIN7 (IntAct) [PMID 28877994]; SEPTIN9 (BioGRID) [PMID 35831314]; SERF2 (HPRD) [PMID 14743216, 16990800]; SERPINH1 (IntAct) [PMID 28877994]; SET (IntAct) [PMID 28877994]; SETD1A (IntAct) [PMID 28877994]; SF1 (IntAct) [PMID 28877994]; SFPQ (IntAct) [PMID 28877994]; SGF29 (IntAct) [PMID 28877994]; SGK1 (IntAct) [PMID 17353931]; SGTA (IntAct) [PMID 28877994]; SH3GL1 (IntAct) [PMID 28877994]; SH3KBP1 (IntAct) [PMID 28877994]; SHKBP1 (IntAct) [PMID 28877994].
PSMD6 interacts with SIPA1L3 (IntAct) [PMID 28877994]; SLBP (IntAct) [PMID 28877994]; SLC16A11 (IntAct) [PMID 28666119]; SLC25A21-AS1 (BioGRID) [PMID 36717926]; SLX1A (IntAct/BioGRID) [PMID 19596235]; SLX1B (IntAct/BioGRID) [PMID 19596235]; SMN1 (IntAct) [PMID 28877994]; SMN2 (IntAct) [PMID 28877994]; SMTN (IntAct) [PMID 28877994]; SNAI1 (BioGRID) [PMID 29331416]; SNRNP200 (IntAct) [PMID 24811749]; SNRNP70 (IntAct) [PMID 28877994]; SNW1 (IntAct) [PMID 28877994]; SNX9 (IntAct) [PMID 28877994]; SORBS1 (IntAct) [PMID 28877994]; SORBS2 (IntAct) [PMID 28877994]; SPAG9 (BioGRID) [PMID 35831314]; SPINT1 (IntAct) [PMID 28877994]; SPTAN1 (IntAct) [PMID 28877994]; SPTBN1 (IntAct) [PMID 28877994]; SQSTM1 (IntAct) [PMID 28877994]; SRC (IntAct) [PMID 28877994]; SRRM2 (IntAct) [PMID 28877994]; SRRT (IntAct) [PMID 28877994]; SSR1 (IntAct) [PMID 28877994].
PSMD6 interacts with SSRP1 (BioGRID) [PMID 26344197]; STAU1 (BioGRID) [PMID 36232890]; STIP1 (BioGRID) [PMID 33239621]; STK17A (BioGRID) [PMID 36736316]; STK17B (BioGRID) [PMID 36736316]; STK24 (IntAct/BioGRID) [PMID 32707033]; STOML2 (IntAct) [PMID 28877994]; STON2 (IntAct) [PMID 28877994]; STRAP (BioGRID) [PMID 35831314]; SYAP1 (BioGRID) [PMID 26344197]; TAGLN2 (IntAct) [PMID 17353931]; TAX1BP1 (BioGRID) [PMID 33545068]; TELO2 (IntAct/BioGRID) [PMID 17353931]; TEX101 (IntAct/BioGRID) [PMID 30097533]; TGM2 (BioGRID) [PMID 35831314]; TIMM13 (IntAct/BioGRID) [PMID 26496610]; TMEM31 (BioGRID) [PMID 33961781]; TMEM33 (IntAct) [PMID 17353931]; TNIK (IntAct) [PMID 17353931]; TNIP2 (BioGRID) [PMID 27609421]; TP53 (BioGRID) [PMID 24258024]; TP53BP1 (IntAct/BioGRID) [PMID 29656893]; TRAF6 (IntAct/DIP/HPRD) [PMID 14743216, 17353931]; TRIM67 (BioGRID) [PMID 36215168]; TSNAX (BioGRID) [PMID 35831314].
PSMD6 interacts with TXNL1 (IntAct) [PMID 17353931]; U2AF2 (BioGRID) [PMID 35831314]; UBAC1 (BioGRID) [PMID 16227581]; UBB (IntAct) [PMID 30479383]; UBC (BioGRID) [PMID 28190767]; UBE2M (BioGRID) [PMID 28581483]; UBE2O (BioGRID) [PMID 36273042]; UBE3A (BioGRID) [PMID 22645313, 29426014, 30257870, 32025036]; UBE3C (BioGRID) [PMID 12692129, 35271311]; UBLCP1 (IntAct/BioGRID) [PMID 27880917, 28539385]; UBQLN1 (IntAct/BioGRID) [PMID 25416956, 27114451]; UBQLN2 (IntAct/BioGRID) [PMID 24811749, 27114451, 30442662, 35271311]; UBQLN4 (BioGRID) [PMID 29666234]; UCHL5 (IntAct/BioGRID) [PMID 18922472, 19490896, 19615732, 26186194, 28514442, 33961781 and 2 more]; UFL1 (BioGRID) [PMID 32807901]; USP14 (IntAct/BioGRID) [PMID 19615732, 30425250, 35271311]; USP15 (BioGRID) [PMID 28276505, 35271311]; USP20 (IntAct/BioGRID) [PMID 19615732]; USP9Y (IntAct) [PMID 19214193]; VCP (BioGRID) [PMID 32025036, 35831314]; VIRMA (BioGRID) [PMID 29507755]; VPS29 (BioGRID) [PMID 26344197]; VPS33B (BioGRID) [PMID 29778605]; WDR5 (BioGRID) [PMID 35831314]; XRCC6 (BioGRID) [PMID 35271311].
PSMD6 interacts with YAP1 (BioGRID) [PMID 25796446]; ZDHHC5 (IntAct) [PMID 31402609]; ZFAND2A (BioGRID) [PMID 33961781]; ZFAND2B (IntAct/BioGRID) [PMID 26186194, 28514442, 33961781]; ZFAND5 (IntAct/BioGRID/HPRD) [PMID 16424905]; ZNF598 (BioGRID) [PMID 28685749]; ZRANB1 (BioGRID) [PMID 35944360].
PSMD6 is in a complex with ADRM1 (IntAct) [PMID 14681455, 19489727, 29636472]; PSMA1 (IntAct/CORUM) [PMID 11676531, 14681455, 19489727, 29636472]; PSMA2 (IntAct/CORUM) [PMID 11676531, 14681455, 19489727, 29636472]; PSMA3 (IntAct/CORUM) [PMID 11676531, 14681455, 19489727, 29636472]; PSMA4 (IntAct/CORUM) [PMID 11676531, 14681455, 19489727, 29636472]; PSMA5 (IntAct/CORUM) [PMID 11676531, 14681455, 19489727, 29636472]; PSMA6 (IntAct/CORUM) [PMID 11676531, 14681455, 19489727, 29636472]; PSMA7 (IntAct/CORUM) [PMID 11676531, 14681455, 19489727, 29636472]; PSMB1 (IntAct/CORUM) [PMID 11676531, 14681455, 19489727, 29636472]; PSMB2 (IntAct/CORUM) [PMID 11676531, 14681455, 19489727, 29636472]; PSMB3 (IntAct/CORUM) [PMID 11676531, 14681455, 19489727, 29636472]; PSMB4 (IntAct/CORUM) [PMID 11676531, 14681455, 19489727, 29636472]; PSMB5 (IntAct/CORUM) [PMID 11676531, 14681455, 19489727, 29636472]; PSMB6 (IntAct/CORUM) [PMID 11676531, 14681455, 19489727, 29636472]; PSMB7 (IntAct/CORUM) [PMID 11676531, 14681455, 19489727, 29636472]; PSMC1 (IntAct/CORUM) [PMID 9148964, 11676531, 14681455, 19489727, 29636472]; PSMC2 (IntAct/CORUM) [PMID 9148964, 11676531, 14681455, 19489727, 29636472]; PSMC3 (IntAct/CORUM) [PMID 9148964, 11676531, 14681455, 19489727, 29636472]; PSMC4 (IntAct/CORUM) [PMID 9148964, 11676531, 14681455, 19489727, 29636472]; PSMC5 (IntAct/CORUM) [PMID 9148964, 11676531, 14681455, 19489727, 29636472]; PSMC6 (IntAct/CORUM) [PMID 9148964, 11676531, 14681455, 19489727, 29636472]; PSMD1 (IntAct/CORUM) [PMID 9148964, 11676531, 14681455, 19489727, 29636472]; PSMD10 (CORUM) [PMID 9148964, 11676531]; PSMD11 (IntAct/CORUM) [PMID 9148964, 11676531, 14681455, 19489727, 29636472]; PSMD12 (IntAct/CORUM) [PMID 9148964, 11676531, 14681455, 19489727, 29636472].
PSMD6 is in a complex with PSMD13 (IntAct/CORUM) [PMID 9148964, 11676531, 14681455, 19489727, 29636472]; PSMD14 (IntAct/CORUM) [PMID 9148964, 11676531, 14681455, 19489727, 29636472]; PSMD2 (IntAct/CORUM) [PMID 9148964, 11676531, 14681455, 19489727, 29636472]; PSMD3 (IntAct/CORUM) [PMID 9148964, 11676531, 14681455, 19489727, 29636472]; PSMD4 (IntAct/CORUM) [PMID 9148964, 11676531, 14681455, 19489727, 29636472]; PSMD5 (CORUM) [PMID 9148964, 11676531]; PSMD7 (IntAct/CORUM) [PMID 9148964, 11676531, 14681455, 19489727, 29636472]; PSMD8 (IntAct/CORUM) [PMID 9148964, 11676531, 14681455, 19489727, 29636472]; PSMD9 (CORUM) [PMID 9148964, 11676531]; PSME1 (CORUM) [PMID 11676531]; PSME2 (CORUM) [PMID 11676531]; SEM1 (IntAct) [PMID 14681455, 19489727, 29636472].